# GO0033522 histone h2a ubiquitination

Organism: Mus musculus
Source: miEAA, miRWalk GO mature

microRNAs (1):
mmu-miR-7b-5p
